Organism: Rattus norvegicus
Source: Rat Genome Database disease ontology annotations
Evidence codes: ISO sequence orthology

Genes annotated directly (1):
- Ift56 (intraflagellar transport 56): ISO from OMIM; ISO from ClinVar PMID:25741868

Disease: BILIARY, RENAL, NEUROLOGIC, AND SKELETAL SYNDROME
This disease is an autosomal recessive complex ciliopathy with multisystemic manifestations.
Identifier: DOID:9003053
Synonyms: BRENS; BRENS SYNDROME; IFT56-RELATED CONDITION
Parent terms: is a musculoskeletal system disease; is a kidney disease; is a nervous system disease; is a biliary tract disease
